GO term: cyclin D3-CDK4 complex
Species: Macaca mulatta
Database: Gene Ontology annotations
Description: A protein complex consisting of cyclin D3 and cyclin-dependent kinase 4 (CDK4). Cyclins are characterized by periodicity in protein abundance throughout the cell cycle. Cyclin-dependent kinases represent a family of serine/threonine protein kinases that become active upon binding to a cyclin regulatory partner.
Identifier: GO:0097130
Parent terms: is a cyclin-dependent protein kinase holoenzyme complex
Aspect: cellular component
Evidence codes: IEA electronic annotation

Genes annotated directly (2):
- CDK4 (cyclin dependent kinase 4): part of, IEA
- CCND3 (cyclin D3): part of, IEA
